# EMILIN1

Organism: Homo sapiens
Source: Enrichr library BioPlex 2017
Set type: proteins that physically interact with the named protein or belong to its complex
Resource: http://bioplex.hms.harvard.edu/

Genes (35):
FDXR, TNIP2, TAX1BP1, MAP3K7, NFRKB, FBXO28, WDCP, PPFIA3, LRIF1, TAB1, HOMER1, METTL15, UBXN1, TRAF6, FBXO46, DNAJC12, TRMT61A, PDLIM5, CCDC18, SPC24, NUP214, EIF4G1, TAB3, RPL23, TAB2,
MTPAP, ARRB2, ODF2L, ZMYM6, SPAG5, RPUSD3, RRBP1, DDHD2, CEP170, RDH13
